# Rho protein signal transduction (GO:0007266)

Organism: Caenorhabditis elegans
Source: WormEnrichr library GO Biological Process AutoRIF
Set type: genes linked to the term through PubMed papers that mention both

Genes (94):
- arx-3 (Actin-related protein 2/3 complex subunit)
- arx-5 (putative actin-related protein 2/3 complex subunit 3)
- B0280.11 (Putative tyrosine-protein phosphatase B0280.11)
- bar-1 (Beta-catenin/armadillo-related protein 1)
- cam-1 (Tyrosine-protein kinase receptor cam-1)
- cdc-42 (Cell division control protein 42 homolog)
- ced-10 (Ras-related protein ced-10)
- cha-1 (Choline O-acetyltransferase)
- chin-1 (Chimerin 2)
- chw-1 (CHp/Wrch Rho-like protein homolog)
- cosa-1 (Cyclin N-terminal domain-containing protein)
- cyk-1 (WAPL domain-containing protein)
- cyk-4 (Rac GTPase-activating protein 1)
- daf-16 (Forkhead box protein O)
- dapk-1 (Death-associated protein kinase dapk-1;non-specific serine/threonine protein kinase)
- dat-1 (Sodium-dependent dopamine transporter)
- dgk-1 (Diacylglycerol kinase)
- dop-1 (Dopamine receptor 1)
- dop-3 (Dopamine receptor 3)
- egl-10 (Regulator of G-protein signaling egl-10)
- egl-30 (Guanine nucleotide-binding protein subunit alpha)
- egl-8 (1-phosphatidylinositol 4,5-bisphosphate phosphodiesterase;1-phosphatidylinositol 4,5-bisphosphate phosphodiesterase beta egl-8;Phosphoinositide phospholipase C)
- eva-1 (Protein eva-1;SUEL-type lectin domain-containing protein)
- exc-5 (DH domain-containing protein)
- exc-6 (Excretory canal abnormal protein 6)
- F46C5.9 (WD_REPEATS_REGION domain-containing protein)
- gar-2 (G-protein coupled receptors family 1 profile domain-containing protein;Muscarinic acetylcholine receptor gar-2)
- gar-3 (Muscarinic acetylcholine receptor gar-3)
- gon-2 (LSDAT_euk domain-containing protein;Transient receptor potential channel)
- gpa-12 (Guanine nucleotide-binding protein alpha-12 subunit)
- grk-2 (G protein-coupled receptor kinase 2)
- gsa-1 (Guanine nucleotide-binding protein G(s) subunit alpha)
- gsk-3 (Glycogen synthase kinase-3)
- gtl-2 (LSDAT_euk domain-containing protein)
- hif-1 (Hypoxia-inducible factor 1;PAS domain-containing protein)
- ina-1 (Integrin alpha ina-1)
- inft-2 (FH2 domain-containing protein)
- let-502 (Rho-associated protein kinase let-502)
- let-60 (Ras protein let-60)
- lin-17 (Frizzled-4)
- lin-18 (Inactive tyrosine-protein kinase RYK)
- lin-44 (Abnormal cell lineage protein 44)
- lin-45 (Raf homolog serine/threonine-protein kinase)
- mel-11 (cGMP-dependent protein kinase interacting domain-containing protein)
- mig-5 (Segment polarity protein dishevelled homolog mig-5)
- mlc-4 (Myosin regulatory light chain)
- mlt-2 (ANK_REP_REGION domain-containing protein)
- mlt-3 (SAM domain-containing protein)
- mlt-4 (ANK_REP_REGION domain-containing protein)
- mpk-1 (Mitogen-activated protein kinase mpk-1)
- mrck-1 (Serine/threonine-protein kinase mrck-1;non-specific serine/threonine protein kinase)
- nca-2 (Ion transport domain-containing protein)
- ndk-1 (Nucleoside diphosphate kinase)
- nekl-2 (Serine/threonine-protein kinase nekl-2)
- nekl-3 (Serine/threonine-protein kinase nekl-3)
- nmy-2 (Myosin-11)
- osg-1 (Rho guanine nucleotide exchange factor osg-1)
- plx-1 (Sema domain-containing protein)
- pop-1 (Protein pop-1)
- pry-1 (Axin-like protein pry-1)
- rab-3 (Ras-related protein Rab-3)
- rab-5 (small monomeric GTPase)
- rga-5 (Rho-GAP domain-containing protein)
- rhgf-1 (Guanine nucleotide exchange factor)
- rho-1 (Ras-like GTP-binding protein rhoA)
- rin-1 (Protein kinase domain-containing protein;Protein sprint;Rab-GAP TBC domain-containing protein;SH2 domain-containing protein;TLDc domain-containing protein;VPS9 domain-containing protein)
- sax-3 (Protein sax-3)
- sem-5 (Sex muscle abnormal protein 5)
- ser-7 (G-protein coupled receptors family 1 profile domain-containing protein)
- sid-3 (Tyrosine-protein kinase sid-3)
- slt-1 (Slit homolog 1 protein)
- snt-1 (C2 domain-containing protein;Synaptotagmin-1)
- spv-1 (F-BAR domain-containing protein;Spermathecal Physiology Variant)
- syp-2 (Biogenesis of lysosome-related organelles complex 1 subunit 1)
- tbc-2 (PH domain-containing protein)
- toca-2 (Transducer of Cdc42-dependent actin assembly protein 2 homolog)
- unc-11 (Phosphatidylinositol-binding clathrin assembly protein unc-11)
- unc-115 (Actin-binding lim zn-finger protein limatin involved in axon guidance)
- unc-13 (Phorbol ester/diacylglycerol-binding protein unc-13;Protein kinase C)
- unc-31 (Calcium-dependent secretion activator)
- unc-4 (Homeobox protein unc-4)
- unc-40 (Netrin receptor unc-40)
- unc-5 (Netrin receptor unc-5)
- unc-53 (Adapter protein unc-53;Calponin-homology (CH) domain-containing protein)
- unc-6 (Netrin unc-6)
- unc-71 (Disintegrin and metalloproteinase domain-containing protein unc-71)
- unc-73 (CRAL-TRIO domain-containing protein;DH domain-containing protein;Rho guanine nucleotide exchange factor 26;Triple functional domain protein)
- unc-77 (Sodium leak channel NALCN)
- vab-1 (Ephrin receptor 1)
- vab-8 (Kinesin-like protein vab-8)
- vang-1 (Vang-like protein)
- wrm-1 (Armadillo repeat-containing protein wrm-1)
- wsp-1 (CRIB domain-containing protein)
- zen-4 (Kinesin-like protein)
